heart development (GO:0007507)
Caenorhabditis elegans, WormEnrichr library GO Biological Process AutoRIF Predicted zscore

Set type: genes predicted for the term from their co-expression with genes already linked to it

Genes (200):
acy-1 aex-3 ags-3 apl-1 arrd-25 asd-2 atgp-1 attf-4 avr-14 bam-2 bcl-11 bug-1 C02B10.3 C05A9.2 C11E4.6 C17H11.6 C46H11.10 cca-1 ccb-1 ced-11 ceh-20 cfi-1 cla-1 clip-1 cnb-1
cpna-2 ctbp-1 ctn-1 dct-1 ddr-2 deb-1 dep-1 dgk-2 dig-1 dmd-6 dmd-7 dsh-1 dyc-1 dys-1 efn-2 egl-15 egl-19 egl-8 egl-9 F07H5.4 F10G8.8 F21C10.7 F26F12.3 F33G12.6 F42C5.9
F46H5.2 F49C12.12 F53A10.2 F54E4.3 F57A8.1 F57G12.1 feh-1 flcn-1 fln-2 frm-1 frm-3 frm-5.1 frm-7 ftt-2 gid-2 goa-1 grdn-1 gsp-2 hif-1 hlh-30 hmg-11 hrpa-2 inx-1 inx-6 irx-1
jmjd-3.1 jph-1 K05F1.6 K09A9.6 K09F5.6 kin-2 kin-20 kin-36 klc-2 klp-3 ldb-1 let-60 let-607 lgg-2 lin-14 lin-59 lst-2 ltd-1 M02E1.1 madd-2 mig-10 mig-15 miz-1 mpz-1 mvk-1
myo-3 myo-6 ncx-2 nep-26 nhr-1 nhr-19 nhr-32 nhr-35 nhr-4 nhr-40 nlg-1 nsy-1 obr-3 pat-2 pef-1 pha-4 pitp-1 plc-1 plx-2 pptr-1 pqn-53 pqn-62 ptp-1 ptp-3 ptr-23
ptr-5 rcan-1 rei-2 rfip-1 rga-5 rgl-1 rpy-1 rsbp-1 sad-1 saeg-1 scd-1 sek-1 sem-4 set-30 shn-1 slo-1 sma-9 snf-11 snt-1 somi-1 sorb-1 spc-1 spv-1 sto-4 sup-12
sup-37 syd-2 T03G6.3 T13H5.1 T19C3.4 T23F2.2 T23F2.5 T24B8.3 T24B8.4 T28F4.1 tag-278 tmc-1 tmem-24 tni-4 tpa-1 ttbk-7 twk-8 uig-1 unc-1 unc-103 unc-112 unc-13 unc-22 unc-36 unc-41
unc-43 unc-44 unc-70 unc-73 unc-80 unc-82 unc-83 unc-89 unc-9 unc-96 vha-10 vha-14 vha-17 W03G11.4 W05F2.4 W05H12.1 W06H8.6 wdr-62 wrk-1 Y47A7.2 Y64G10A.7 Y67D8C.9 Y97E10AR.1 ZC190.4 ZK265.7
